# hepatoma

Organism: Homo sapiens
Source: Harmonizome dataset Phosphosite Textmining Biological Term Annotations
Set type: biological term
Association: protein-biological term associations by occurrence of biological term in abstracts of publications describing phosphosite on protein
Measurement: association by text-mining

A primary malignant neoplasm of epithelial liver cells. It ranges from a well-differentiated tumor with EPITHELIAL CELLS indistinguishable from normal HEPATOCYTES to a poorly differentiated neoplasm. The cells may be uniform or markedly pleomorphic, or form GIANT CELLS. Several classification schemes have been suggested.. Tumors or cancer of the LIVER.|A malignant tumor that arises from hepatocytes. Hepatocellular carcinoma is relatively rare in the United States but very common in all African countries south of the Sahara and in Southeast Asia. Most cases are seen in patients over the age of 50 years, but this tumor can also occur in younger individuals and even in children. Hepatocellular carcinoma is more common in males than females and is associated with hepatitis B, hepatitis C, chronic alcohol abuse and cirrhosis. Serum elevation of alpha-fetoprotein occurs in a large percentage of patients with hepatocellular carcinoma. Grossly, hepatocellular carcinoma may present as a single mass, as multiple nodules, or as diffuse liver involvement. Microscopically, there is a wide range of differentiation from tumor to tumor (well differentiated to poorly differentiated tumors). Hepatocellular carcinomas quickly metastasize to regional lymph nodes and lung. The overall median survival of untreated liver cell carcinoma is about 4 months. The most effective treatment of hepatocellular carcinoma is complete resection of the tumor. Lately, an increasing number of tumors have been treated with liver transplantation. --2002|A malignant tumor that arises from hepatocytes. Hepatocellular carcinoma is relatively rare in the United States but very common in all African countries south of the Sahara and in Southeast Asia. Most cases are seen in patients over the age of 50 years, but this tumor can also occur in younger individuals and even in children. Hepatocellular carcinoma is more common in males than females and is associated with hepatitis B, hepatitis C, chronic alcohol abuse and cirrhosis. Serum elevation of alpha-fetoprotein occurs in a large percentage of patients with hepatocellular carcinoma. Grossly, hepatocellular carcinoma may present as a single mass, as multiple nodules, or as diffuse liver involvement. Microscopically, there is a wide range of differentiation from tumor to tumor (well differentiated to poorly differentiated tumors). Hepatocellular carcinomas quickly metastasize to regional lymph nodes and lung. The overall median survival of untreated liver cell carcinoma is about 4 months. The most effective treatment of hepatocellular carcinoma is complete resection of the tumor. Lately, an increasing number of tumors have been treated with liver transplantation. (Experimental Factor Ontology, EFO_0000182)

Genes (59):
ACACA, AHR, AKT1, BAD, BAX, BMX, CDK5, CEACAM1, CEBPA, CEBPB, CFL1, CTNNB1, DLC1, DLGAP5, EGFR, EIF2S1, EIF4EBP1, FAS, FASN, FGF2, FOXO1, GSK3A, GSK3B, H2BC27P, H3C1,
HDGF, IGFBP1, IL6ST, INSR, IRS1, IRS2, LIFR, MAPK1, MAPK3, MAPKAPK2, MET, NFE2L2, NFKBIA, NR1I2, NR3C1, PDE3B, PDHA1, PLCG1, PPARA, PRKAA2, PRKCB, PRKCZ, PTK2, PTPN6, RELA,
RPS6KB1, SEC14L2, SERPINA1, SP1, SREBF1, STAT1, STAT3, STAT5A, TP53
